JNK Inhibitor VIII
Homo sapiens, DSigDB

Evidence: kinase inhibitor profiling, Roche panel

Targets (2):
- MAPK9 (mitogen-activated protein kinase 9): Ki 3.98107 nM
- MAPK8 (mitogen-activated protein kinase 8): Ki 1.99526 nM
